# PTBP2

Organism: Homo sapiens
Source: miEAA, NPInter mature

microRNAs (89):
hsa-miR-1243, hsa-miR-1244, hsa-miR-125b-2-3p, hsa-miR-1261, hsa-miR-1278, hsa-miR-1287-5p, hsa-miR-129-1-3p, hsa-miR-129-2-3p, hsa-miR-130a-3p, hsa-miR-130b-3p, hsa-miR-132-3p, hsa-miR-148a-3p, hsa-miR-148b-3p, hsa-miR-151a-3p, hsa-miR-154-3p, hsa-miR-155-3p, hsa-miR-188-3p, hsa-miR-18a-3p, hsa-miR-18b-3p, hsa-miR-1911-3p, hsa-miR-200c-3p, hsa-miR-2113, hsa-miR-2114-3p, hsa-miR-2116-3p, hsa-miR-212-3p,
hsa-miR-221-3p, hsa-miR-24-2-5p, hsa-miR-28-3p, hsa-miR-299-3p, hsa-miR-301a-3p, hsa-miR-301b-3p, hsa-miR-302a-3p, hsa-miR-302c-3p, hsa-miR-3143, hsa-miR-3158-3p, hsa-miR-3168, hsa-miR-3171, hsa-miR-3183, hsa-miR-3201, hsa-miR-323b-3p, hsa-miR-325, hsa-miR-329-3p, hsa-miR-34b-3p, hsa-miR-362-3p, hsa-miR-3666, hsa-miR-371a-3p, hsa-miR-373-3p, hsa-miR-374a-3p, hsa-miR-374b-3p, hsa-miR-409-3p,
hsa-miR-410-3p, hsa-miR-4277, hsa-miR-4283, hsa-miR-4284, hsa-miR-4295, hsa-miR-4302, hsa-miR-4458, hsa-miR-4500, hsa-miR-454-3p, hsa-miR-455-3p, hsa-miR-485-3p, hsa-miR-500a-3p, hsa-miR-511-5p, hsa-miR-512-3p, hsa-miR-516a-3p, hsa-miR-545-3p, hsa-miR-548o-3p, hsa-miR-550a-3p, hsa-miR-551b-3p, hsa-miR-574-3p, hsa-miR-578, hsa-miR-587, hsa-miR-590-3p, hsa-miR-597-5p, hsa-miR-600,
hsa-miR-603, hsa-miR-622, hsa-miR-626, hsa-miR-628-3p, hsa-miR-642a-5p, hsa-miR-648, hsa-miR-656-3p, hsa-miR-708-3p, hsa-miR-758-3p, hsa-miR-802, hsa-miR-888-3p, hsa-miR-922, hsa-miR-92a-1-5p, hsa-miR-98-5p
